Organism: Mus musculus
Source: miEAA, NPInter precursor

microRNAs (3):
- mmu-mir-27a
- mmu-mir-27b
- mmu-mir-34a

microRNA set: NONMMUG039880
